Organism: Mus musculus
Source: TFLink, small- and large-scale evidence

Targets (5):
Dbh, Fos, Gata2, Gata3, Tlx2

Transcription factor: Phox2b (paired-like homeobox 2b)
